Organism: Arabidopsis thaliana
Source: Gene Ontology annotations
Aspect: biological process
Evidence codes: IBA biological aspect of ancestor

Genes annotated directly (2):
- AT3G53890 (Ribosomal protein S21e): involved in, IBA
- AT5G27700 (Ribosomal protein S21e): involved in, IBA

GO term: endonucleolytic cleavage to generate mature 3'-end of SSU-rRNA from (SSU-rRNA, 5.8S rRNA, LSU-rRNA)
Endonucleolytic cleavage at the 3'-end of the SSU-rRNA from an originally tricistronic rRNA transcript that contained the Small Subunit (SSU) rRNA, the 5.8S rRNA, and the Large Subunit (LSU) rRNA in that order from 5' to 3' along the primary transcript, to produce the mature end of the SSU-rRNA.
Identifier: GO:0000461
Parent terms: is a endonucleolytic cleavage of tricistronic rRNA transcript (SSU-rRNA, 5.8S rRNA, LSU-rRNA); is a rRNA 3'-end processing; part of maturation of SSU-rRNA from tricistronic rRNA transcript (SSU-rRNA, 5.8S rRNA, LSU-rRNA)
